# pentosuria

Organism: Xenopus laevis
Source: Alliance of Genome Resources disease annotations
Evidence codes: IEA electronic annotation

An amino acid metabolic disorder characterized by excretion of excess pentose L-xylulose (1-4 g/day) in the urine that has material basis in homozygous or compound heterozygous mutation in DCXR on 17q25.3.

Associated genes (1):
- dcxr.L (dicarbonyl/L-xylulose reductase L homeolog): implicated via orthology, IEA based on DCXR (Hsa)

Identifier: DOID:0111258
Synonyms: essential pentosuria; L-Xylulose reductase deficiency; L-Xylulosuria; PNTSU; xylitol dehydrogenase deficiency
Parent terms: is a autosomal recessive disease; is a carbohydrate metabolic disorder; is a amino acid metabolic disorder
